Organism: Homo sapiens
Source: ChEA3 tissue library, upper GI
Content: genes co-expressed with the factor in samples of this tissue

Co-expressed genes (300):
FTHL17, BPIFB4, EZHIP, MAGEB1, MAGEC1, MAGEB2, PRSS56, COL9A3, SPINK6, MAGEC2, TMEM114, PROKR2, ITLN2, PAGE2B, RP11-555K2.2, CST1, AC012512.1, ECEL1, INHBB, PCSK1, H1-9P, BCRP9, KRTAP19-1, HOMER2P1, PES1P1,
IGFBP2, KRT75, ROS1, SLAMF9, GBA3, RP11-738O11.13, AC103563.3, VCX3A, COL2A1, MAGEA11, RP11-555K2.1, TNP1, PRKCSH, WWP2, AP000593.5, LHFPL1, NDRG1, RP11-495P10.9, PRSS33, UGT3A2, TRIM51EP, FOXO1B, RP11-359P18.1, PPP6R3, VCX3B,
RP1-142F18.2, AC090954.5, CYP4F32P, KRT17P2, PAGE2, SFRP1, MATN4, CTC-295J13.3, COL10A1, HEPN1, COL11A2, KRT17P1, IRX6, C2orf69P1, NXF2B, PTP4A1, KRTAP20-2, VCX, RP11-554D14.4, AC024937.6, NCBP2, CRYAA, IGFBP5, HNRNPA1P46, LGR5,
IGHVIII-38-1, KRT17, C1QTNF12, PPFIA1, RP11-163O19.8, CSTP1, MRPL21, ACTBP8, AZGP1, EPYC, RP1-229K20.5, RP11-513O17.1, RARRES2P6, RP11-368M16.10, GTF2IP6, CYP2A13, U82695.9, CH17-38B12.4, AP000705.6, IGHV7-40, RP11-22B23.2, COXFA4L2, ENO1, SPINK13, AMTN,
COL7A1, AC005682.6, FCN2, TNFRSF18, CFHR4, DNAJB11, SOX9, CALR, KRTAP20-4, RP11-373A6.1, PPDPFL, RP11-163O19.1, OR2H2, RP11-30H9.1, RP11-666A20.3, PPFIA4, PGK1, PDIA6, BNIP3P17, RP11-652G5.2, OR11H13P, CCDC166, COL9A2, NXF2, ACTL6A,
ASNSP1, MLLT10P1, SNX18P27, LRRC3C, OR9K1P, RP5-1047A19.6, TBC1D3P1, OR2B8, TP53TG3GP, CPT1A, SCPEP1, BANF1P2, FKBP9, CTD-2318O12.1, RP11-754I20.1, OBP2A, FBXL21P, RPL26P20, TP53TG3F, CTTN, IRX1, GNAS, WDR82P1, KRT81, RHBDL1,
TDRD5, EIF2B5, TRBV20OR9-2, GOLGA8A, RP11-25D10.2, OR2H5P, GAPDH, CYCSP6, RP11-382B18.6, FGF3, ROPN1, AC034198.7, CLDN1, CTB-14A14.1, TXNRD3, OBP2B, OR2B7P, TESMIN, OR2U2P, BPIFA1, RP11-599J14.2, MSGN1, DUX4L27, PLOD3, BCAM,
RP11-363I22.3, LAMB3, RP11-758M4.3, RP11-168A11.4, MIA, OBSL1, MMP7, POTEA, TREM1, ENPP7P9, SPEM2, PDSS1P2, RP11-457D20.2, PLOD1, DUXAP1, FXR1, OTOF, COL22A1, RPL23AP54, HK2, GJA1, TSPEAR, CDKN2A, SLC6A10P, ARID3C,
BNIP3P9, WI2-2118C23.2, KRTAP19-4, KRTAP6-3, APOD, CLEC18C, RP11-554D14.2, RP11-514P8.6, LARP1P1, YEATS2, AC023347.2, NDUFAF4P2, DACT2, RCAN1, BPIFA2, PLOD2, RP11-677M14.5, CBX3P6, RP11-678B3.1, SLC2A3, B3GNT5, GNG13, IGLVIVOR22-1, RPL7P28, DCBLD1,
TBXT, AC133551.1, ZNF679, CRHR1, PAWRP1, VEGFA, CTD-2105E13.6, SLC25A51P1, TNK2, GBX1, AHCYP3, OR7E136P, MATN3, AMBN, RHOT2, CAPNS2, NRN1, IGHMBP2, AC009477.7, CD8B2, CTD-2138O14.1, FADD, HSP90B1, WDR72, DCAF4L2,
TFRC, LOX, RP11-502M1.1, ILF3, BNIP3P10, TPCN2, C3orf22, EPO, RP11-561N12.5, GGTLC5P, NDUFS5P2, RCC2P7, AC080125.1, CDC37P1, SCNN1G, RP11-388K12.3, KRT6B, HMGB1P38, KRTAP19-5, IGFBP4, COX8C, NDUFB5, C20orf202, ALDOC, CXCL9,
EIF3G, CD109, AC073415.2, AKAP8P1, CDRT15P10, CABYRP1, PTPRN, PRR23D2, CH507-42P11.8, CPXM1, RP11-359P18.7, NBPF4, RP11-684B2.3, NXPH4, ESPNP, KLHL24, MELTF, RHOXF1, CRLF1, ACP5, RP3-344J20.1, RP4-667H12.4, MTATP6P16, RP11-310H4.6, MTND3P10

Transcription factor: FOXR2 (forkhead box R2)
